Organism: Homo sapiens
Source: Enrichr library Jensen COMPARTMENTS
Set type: proteins located in a subcellular compartment
Resource: http://compartments.jensenlab.org/

Genes (336):
A2ABN6, ABCC1, ABCC2, ABCC5, ABCG1, ABCG2, ABI3, ACACB, ACE, ADIPOQ, ADIPOR2, AKT1, ALAD, ALB, ALDH18A1, ALDH1A1, ANKRD11, ANXA5, AP5B1, APAF1, APP, ARG2, ASIC3, ASIC5, ATF4,
ATM, BCL2L1, BCL7B, BECN1, BGLAP, BTF3, C3orf18, CA2, CAGE1, CARD6, CARD8, CASP1, CASP12, CASP3, CASP8, CASP9, CAT, CCK, CCL2, CCNB1, CCND1, CCNE1, CD1A, CD274, CD4,
CD8A, CDC25C, CDK1, CDK4, CDK5, CDK5R2, CDKN1A, CDKN2A, CDO1, CEP20, CFLAR, CHEK1, CHRNA4, CNDP1, CNDP2, CNOT4, CNPY2, COLQ, COMT, CORO6, CREB1, CRP, CRYGD, CSF2, CST3,
CXCL8, CYBA, CYBB, CYCS, CYP2A13, CYP2A7, CYP2E1, CYP4A11, DAND5, DDIT3, DDX43, DECR1, DEGS1, DKKL1, DNAI1, DNAJB1, DNTT, DPH2, DUSP4, ECHDC1, EDF1, EDN1, EDN2, EGF, EGFR,
EIF2AK3, ELANE, ELP2, EPHB2, EPRS1, ERBB2, ERCC1, ESR1, F2, FABP7, FASLG, FOS, FOXN3, FOXP3, FXYD1, GADD45G, GARS1, GBP3, GCLC, GCLM, GDPD3, GGT1, GGT2P, GHRH, GLO1,
GLOD4, GLYR1, GNRH1, GPR83, GPX1, GPX2, GPX5, GPX6, GRID2, GRIN2B, GRM2, GRM3, GRM5, GRPEL1, GRPR, GSR, GSS, GSTP1, H2AX, HBP1, HBS1L, HDHD2, HGD, HMOX1, HOMER2,
HPGDS, HSA-MIR-197-3P, HSA-MIR-605-5P, HSP90AA1, HSPA4, HSPA5, HTR1A, HTR2A, HTR7, HYPK, ICAM1, ICE1, IFNE, IGF1, IKBKB, IL10, IL17A, IL18, IL1A, IL1B, IL2, IL4, IL6, INS, JAK2,
JUN, KLK15, KLK7, KRT5, LAMTOR5, LCN2, LEP, LEPROTL1, LINC01150, LMTK3, LOX, MAP1LC3B, MAP2K1, MAP2K7, MAP3K5, MAPK1, MAPK10, MAPK14, MAPK3, MAPK8, MAPK8IP1, MAPK8IP2, MCL1, MGAM, MMP13,
MMP2, MMP3, MMP9, MN1, MPDU1, MPO, MUC5AC, MX2, MYC, NACA, NACA2, NACAD, NAT1, NCF1, NFE2L2, NFKBIA, NIPSNAP3B, NLRP1, NOD1, NOS2, NOS3, NOX1, NOX4, NPL, NPS,
NQO1, NTSR1, OASL, OGA, OR1J1, PAOX, PARP1, PCA3, PCBP4, PDGFB, PFDN5, PGR, PI4K2A, PIK3CD, PILRB, PLA2G4A, POMC, POR, PPARG, PPIG, PPP2R2A, PRDM10, PRDM12, PRDX1, PRDX5,
PRKCSH, PROKR1, PSEN2, PTGS2, PTS, QTRT1, RAD54B, RBM24, RCBTB2, RCL1, REN, RFX6, RGL2, RIPK2, RNASE3, RPRD1A, SAP30BP, SCN10A, SCN3A, SEC22A, SEC61A1, SEC62, SERPINE1, SESN1, SLC12A1,
SLC13A1, SLC13A2, SLC13A3, SLC13A4, SLC13A5, SLC1A2, SLC22A10, SLC22A16, SLC22A2, SLC22A6, SLC24A1, SLC43A2, SLC6A3, SLC7A11, SLC8A1, SLITRK1, SMUG1, SMYD1, SNCA, SNCB, SNCG, SOD1, SOD2, SPDYA, SRC,
STAC3, STAT3, SYCN, TAC1, TGFB1, TH, THTPA, TIGAR, TIMP1, TLR2, TLR4, TMEM131, TNF, TNFRSF10A, TNFRSF10B, TP53, TPD52L1, TRD-GTC9, TRPC7, TRV-CAC1, TUBE1, TXLNA, TXLNG, TXN, TXNIP,
UTS2, VCAM1, VEGFA, VIP, WWOX, XIAP, XK, XRCC1, ZCCHC17, ZNF346, ZNF521

Set: Nascent polypeptide-associated complex
